# KRR1

Organism: Homo sapiens
Source: Enrichr library huMAP
Set type: proteins that physically interact with the named protein or belong to its complex
Resource: http://proteincomplexes.org/

Genes (66):
RPL26L1, DKC1, ZCRB1, PABPC4, LARP7, DHX30, SRP72, MRTO4, ZCCHC9, NSA2, TSR1, DDX24, GTPBP4, FTSJ3, RPL17, NKRF, RPL26, NOP53, ZC3HAV1, DDX18, RSL1D1, GLYR1, ZCCHC3, REXO4, LTV1,
RRS1, NOC4L, ZNF512, GNL3, RPS13, RPS5, RPL15, RBM34, NIFK, LARP1, BRIX1, ZC3H8, LIN28B, MYBBP1A, CCDC86, SF3B2, PRDM15, GZF1, DDX56, RPS24, MOV10, ZNF771, UPF1, ABT1, RBM28,
CCDC137, NOP56, POP1, HP1BP3, KRI1, SURF6, RRP12, PES1, PPAN, DDX27, PURA, GNL2, EBNA1BP2, RBM19, ZNF22, DDX21
